becker muscular dystrophy
Homo sapiens, Harmonizome dataset DISEASES Text-mining Gene-Disease Association Evidence Scores

OMIM mapping confirmed by DO. [SN]. (Human Disease Ontology, DOID_9883)

Set type: disease
Association: gene-disease associations from automated text-mining of biomedical literature
Measurement: association by text-mining

Genes (76):
- DMD (dystrophin)
- UTRN (utrophin)
- DAG1 (dystroglycan 1)
- SGCA (sarcoglycan alpha)
- DNM2 (dynamin 2)
- RAB4A (RAB4A, member RAS oncogene family)
- FKRP (fukutin related protein)
- SGCG (sarcoglycan gamma)
- NOL8 (nucleolar protein 8)
- GK (glycerol kinase)
- STAU2 (staufen double-stranded RNA binding protein 2)
- SGCB (sarcoglycan beta)
- FKTN (fukutin)
- DCTN4 (dynactin subunit 4)
- PLS1 (plastin 1)
- EGFLAM (EGF like, fibronectin type III and laminin G domains)
- ELP1 (elongator acetyltransferase complex subunit 1)
- XG (Xg glycoprotein (Xg blood group))
- SLMAP (sarcolemma associated protein)
- DYSF (dysferlin)
- LY6D (lymphocyte antigen 6 family member D)
- MYOD1 (myogenic differentiation 1)
- ACYP1 (acylphosphatase 1)
- VCL (vinculin)
- LAMA2 (laminin subunit alpha 2)
- STAU1 (staufen double-stranded RNA binding protein 1)
- CAPN3 (calpain 3)
- ACYP2 (acylphosphatase 2)
- DTNA (dystrobrevin alpha)
- NEB (nebulin)
- TTN (titin)
- SRSF5 (serine and arginine rich splicing factor 5)
- CELF2 (CUGBP Elav-like family member 2)
- CTBP2 (C-terminal binding protein 2)
- VPS13D (vacuolar protein sorting 13 homolog D)
- IL1RAPL1 (interleukin 1 receptor accessory protein like 1)
- MTM1 (myotubularin 1)
- SGCD (sarcoglycan delta)
- GNE (glucosamine (UDP-N-acetyl)-2-epimerase/N-acetylmannosamine kinase)
- MYF6 (myogenic factor 6)
- TMPRSS13 (transmembrane serine protease 13)
- SPTB (spectrin beta, erythrocytic)
- CAV3 (caveolin 3)
- ITGA7 (integrin subunit alpha 7)
- CKM (creatine kinase, M-type)
- MB (myoglobin)
- GPR17 (G protein-coupled receptor 17)
- TSN (translin)
- MYL12A (myosin light chain 12A)
- ANK3 (ankyrin 3)
- ANK2 (ankyrin 2)
- ANO5 (anoctamin 5)
- MIR133B (microRNA 133b)
- CSRP3 (cysteine and glycine rich protein 3)
- MSTN (myostatin)
- PIK3C2A (phosphatidylinositol-4-phosphate 3-kinase catalytic subunit type 2 alpha)
- CPT2 (carnitine palmitoyltransferase 2)
- TPRG1L (tumor protein p63 regulated 1 like)
- MYOG (myogenin)
- ANK1 (ankyrin 1)
- TAFAZZIN (tafazzin, phospholipid-lysophospholipid transacylase)
- SHOX (SHOX homeobox)
- ROM1 (retinal outer segment membrane protein 1)
- MRI1 (methylthioribose-1-phosphate isomerase 1)
- SBDS (SBDS ribosome maturation factor)
- MYF5 (myogenic factor 5)
- DCTN1 (dynactin subunit 1)
- NECTIN1 (nectin cell adhesion molecule 1)
- SH3BP5 (SH3 domain binding protein 5)
- SRSF2 (serine and arginine rich splicing factor 2)
- PKLR (pyruvate kinase L/R)
- TPM1 (tropomyosin 1)
- FKBP1A (FKBP prolyl isomerase 1A)
- CASQ1 (calsequestrin 1)
- PDE5A (phosphodiesterase 5A)
- MIR31 (microRNA 31)
